Disease: combined oxidative phosphorylation deficiency
Species: Rattus norvegicus
Database: Alliance of Genome Resources disease annotations
Description: A mitochondrial metabolism disease that is characterized by growth retardation, microcephaly, hypertonia, encephalopathy, cardiomyopathy and liver dysfunction.
Identifier: DOID:0060286
Parent terms: is a mitochondrial metabolism disease
Child terms with annotated genes: combined oxidative phosphorylation deficiency 44 (1); combined oxidative phosphorylation deficiency 52 (1); combined oxidative phosphorylation deficiency 53 (1); combined oxidative phosphorylation deficiency 54 (1); combined oxidative phosphorylation deficiency 55 (1); combined oxidative phosphorylation deficiency 56 (1); combined oxidative phosphorylation deficiency 57 (1); combined oxidative phosphorylation deficiency 35 (1); combined oxidative phosphorylation deficiency 21 (1); combined oxidative phosphorylation deficiency 38 (1); combined oxidative phosphorylation deficiency 13 (1); combined oxidative phosphorylation deficiency 25 (1); combined oxidative phosphorylation deficiency 16 (1); combined oxidative phosphorylation deficiency 28 (1); combined oxidative phosphorylation deficiency 30 (1); combined oxidative phosphorylation deficiency 9 (1); combined oxidative phosphorylation deficiency 5 (1); combined oxidative phosphorylation deficiency 1 (1); combined oxidative phosphorylation deficiency 39 (1); combined oxidative phosphorylation deficiency 19 (1); combined oxidative phosphorylation deficiency 14 (1); combined oxidative phosphorylation deficiency 20 (2); combined oxidative phosphorylation deficiency 8 (1); combined oxidative phosphorylation deficiency 10 (1); combined oxidative phosphorylation deficiency 11 (1); combined oxidative phosphorylation deficiency 36 (1); combined oxidative phosphorylation deficiency 2 (1); combined oxidative phosphorylation deficiency 18 (1); combined oxidative phosphorylation deficiency 24 (1); combined oxidative phosphorylation deficiency 3 (1); combined oxidative phosphorylation deficiency 7 (1); combined oxidative phosphorylation deficiency 31 (1); combined oxidative phosphorylation deficiency 27 (1); combined oxidative phosphorylation deficiency 26 (1); combined oxidative phosphorylation deficiency 15 (1); combined oxidative phosphorylation deficiency 32 (1); combined oxidative phosphorylation deficiency 12 (1); combined oxidative phosphorylation deficiency 4 (1); combined oxidative phosphorylation deficiency 33 (1); combined oxidative phosphorylation deficiency 17 (1); combined oxidative phosphorylation deficiency 34 (1); combined oxidative phosphorylation deficiency 22 (1); combined oxidative phosphorylation deficiency 37 (1); combined oxidative phosphorylation deficiency 23 (1); combined oxidative phosphorylation deficiency 29 (1); combined oxidative phosphorylation deficiency 6 (1); combined oxidative phosphorylation deficiency 49 (1); combined oxidative phosphorylation deficiency 50 (1); combined oxidative phosphorylation deficiency 48 (1); combined oxidative phosphorylation deficiency 45 (1); combined oxidative phosphorylation deficiency 47 (1); combined oxidative phosphorylation deficiency 46 (1); combined oxidative phosphorylation deficiency 43 (1); combined oxidative phosphorylation deficiency 40 (1); combined oxidative phosphorylation deficiency 42 (1); combined oxidative phosphorylation deficiency 41 (1); combined oxidative phosphorylation deficiency 51 (1)
Evidence codes: IEA electronic annotation

Associated genes (5):
- Fastkd2 (FAST kinase domains 2): implicated via orthology, IEA based on fastkd2 (Dre)
- Mrpl39 (mitochondrial ribosomal protein L39): implicated via orthology, IEA based on MRPL39 (Hsa)
- Mrpl49 (mitochondrial ribosomal protein L49): implicated via orthology, IEA based on MRPL49 (Hsa)
- Mto1 (mitochondrial tRNA translation optimization 1): implicated via orthology, IEA based on Mto1 (Mmu)
- Tefm (transcription elongation factor, mitochondrial): implicated via orthology, IEA based on TEFM (Hsa)

Further genes annotated to more specific terms (56):
- Mrps2 (mitochondrial ribosomal protein S2)
- Trmt5 (tRNA methyltransferase 5)
- Mrps28 (mitochondrial ribosomal protein S28)
- Nars2 (asparaginyl-tRNA synthetase 2, mitochondrial)
- Vars1 (valyl-tRNA synthetase 1)
- Mtfmt (mitochondrial methionyl-tRNA formyltransferase)
- Tamm41 (TAM41 mitochondrial translocator assembly and maintenance homolog)
- Tars2 (threonyl-tRNA synthetase 2, mitochondrial)
- Aifm1 (apoptosis inducing factor, mitochondria associated 1)
- Gatb (glutamyl-tRNA amidotransferase subunit B)
- Gatc (glutamyl-tRNA amidotransferase subunit C)
- Txn2 (thioredoxin 2)
- Gfm1 (G elongation factor, mitochondrial 1)
- Mrpl3 (mitochondrial ribosomal protein L3)
- Vars2 (valyl-tRNA synthetase 2, mitochondrial)
- Tsfm (Ts translation elongation factor, mitochondrial)
- Gfm2 (GTP dependent ribosome recycling factor mitochondrial 2)
- Ears2 (glutamyl-tRNA synthetase 2, mitochondrial)
- Mrps22 (mitochondrial ribosomal protein S22)
- Rmnd1 (required for meiotic nuclear division 1 homolog)
- Timm22 (translocase of inner mitochondrial membrane 22)
- Pnpt1 (polyribonucleotide nucleotidyltransferase 1)
- Ptcd3 (Pentatricopeptide repeat domain 3)
- Gtpbp3 (GTP binding protein 3)
- Mrps14 (mitochondrial ribosomal protein S14)
- Atp5f1a (ATP synthase F1 subunit alpha)
- Cars2 (cysteinyl-tRNA synthetase 2, mitochondrial)
- Sfxn4 (sideroflexin 4)
- Mars2 (methionyl-tRNA synthetase 2, mitochondrial)
- Aars2 (alanyl-tRNA synthetase 2, mitochondrial)
- Lyrm4 (LYR motif containing 4)
- Nsun3 (NOP2/Sun RNA methyltransferase 3)
- Mrps16 (mitochondrial ribosomal protein S16)
- Nfs1 (NFS1 cysteine desulfurase)
- Mrpl12 (mitochondrial ribosomal protein L12)
- Mrps34 (mitochondrial ribosomal protein S34)
- Mrps25 (mitochondrial ribosomal protein S25)
- Polrmt (RNA polymerase mitochondrial)
- Elac2 (elaC ribonuclease Z 2)
- Micos13 (mitochondrial contact site and cristae organizing system subunit 13)
- Trit1 (tRNA isopentenyltransferase 1)
- Trmt10c (tRNA methyltransferase 10C, mitochondrial RNase P subunit)
- Crls1 (cardiolipin synthase 1)
- C9h2orf69 (similar to human chromosome 2 open reading frame 69)
- Mrps23 (mitochondrial ribosomal protein S23)
- Mief2 (mitochondrial elongation factor 2)
- Tufm (Tu translation elongation factor, mitochondrial)
- C1qbp (complement C1q binding protein)
- Mrpl44 (mitochondrial ribosomal protein L44)
- Mipep (mitochondrial intermediate peptidase)
- Mrps7 (mitochondrial ribosomal protein S7)
- Fars2 (phenylalanyl-tRNA synthetase 2, mitochondrial)
- Slc25a26 (solute carrier family 25 member 26)
- Qrsl1 (glutaminyl-tRNA amidotransferase subunit QRSL1)
- Mtrfr (mitochondrial translation release factor in rescue)
- Prorp (protein only RNase P catalytic subunit)
